Set: peroxisomal membrane (GO:0005778)
Organism: Drosophila melanogaster
Source: FlyEnrichr library GO Cellular Component 2018
Set type: genes annotated to a Gene Ontology cellular component

Genes (17):
- Pex1 (Peroxin 1)
- Fis1 (Fission, mitochondrial 1)
- Pex11
- Abcd1 (ATP binding cassette subfamily D member 1)
- Pex10 (Peroxin 10)
- Abcd3 (ATP binding cassette subfamily D member 3)
- PMP34 (Peroxisomal Membrane Protein 34)
- Pex16 (Peroxin 16)
- Hmgcr (HMG Coenzyme A reductase)
- Pex13 (Peroxin 13)
- Topors (Topoisomerase I-interacting protein)
- Pex5 (Peroxin 5)
- Pex6 (Peroxin 6)
- Gnpat (Glyceronephosphate O-acyltransferase)
- CG5065 (uncharacterized protein)
- Pex14 (Peroxin 14)
- Mpv17 (Mitochondrial inner membrane protein MPV17)
